# TP53 (tumor protein p53) (part 11 of 11)

Organism: Homo sapiens
Source: GTRD 20.06
Method: at least one ChIP-seq meta-cluster of the factor in the promoter, -1000 to +100 bp from the transcription start site

Bound genes, continued:
NOL4, MIR5680, AC005009.1, SIGLEC7, USP38-DT, EML1, AL606468.1, TCF7L1-IT1, ZNF180, ENSG00000264289, UCHL5, SNORA73B, SP2, ACP3, ZC3H7B, ENSG00000270189, GPR137B, NLN, LOC105373352, ARL16, HGD, GPR107, DHRS9, ANKS3, PPP1R17,
GEMIN5, CORO2B, ENSG00000251680, GNAI3, TFAP2E, ENSG00000145835, AC007249.1, SPACA9, CCDC40, KCNK7, ENSG00000266933, AC015813.1, MIR3665, ZNF350, ENSG00000254610, ARPP21-AS1, ENSG00000213653, ASB14, ATF7IP, LOC101927413, EXTL3, C3orf80, C1GALT1, CLTB, PMS2P3,
SCAF1, ENSG00000265460, RLIM, WDR86-AS1, TGM1, GPRC5B, ERG28, EPB41L1, MTCO1P45, ENSG00000256721, ITPKA, SAAL1, SCN4B, AC015802.5, ENSG00000266561, CAMK2D, RNU2-48P, LRRC45, OTUD6B, KIAA0319L, LOC101928401, ENSG00000270249, FERP1, ENSG00000237380, CSF1R,
UGT2B15, RPS3P3, IGHV1-67, AC007349.1, MIR4715, RGL1, ADGRL2, COQ4, SPATA20, LINC01482, BNIP3P45, MIR6777, RPL7P17, ENSG00000279250, ENSG00000279369, TBC1D9B, AC105389.1, DCAF17, LAGE3, AC009961.1, AC015712.7, AC104463.1, LOC93429, PITX1-AS1, INPP4A,
SYCP1, AL645608.1, CCDC200, IL12RB1, AL391421.1, SIGLEC6, ENSG00000228420, ANAPC15, AL137856.1, WDHD1, ENSG00000274299, CSF3, AL358876.2, SULT1B1, LAIR1, C1GALT1C1, FER1L6-AS1, ENSG00000277981, GUSBP1, UBE2D3, DSTN, ENSG00000230142, PIGR, TMEM235, AP001160.2,
FLNB, ENSG00000258964, ENSG00000228350, SMIM24, GCNT2P1, MIR4300HG, PRDM11, SAMD13, GBA2, MAP1S, ENSG00000272661, ENSG00000230155, STIL, AC025048.1, ENSG00000234174, RPL5P25, LTB4R2, TEDC2, ENSG00000212127, TNFRSF10B, LOC100419704, AC021534.1, XRCC1, LINC02716, ATG16L1,
HACD2, IFIT3, CNTN4, SRP72P2, U2SURPP1, ARID3B, ACSBG2, ZNF470, ARMCX2, ZNF696, ENSG00000274356, ADRB1, CYCSP55, KANTR, LNP1, LOC105371022, ZNF92, LOC100422528, HSPA1A, AC073316.1, DOC2A, RNA5SP201, BCS1L, RPL41, ENSG00000279988,
CYSRT1, CYB561D1, MFF-DT, STAMBPL1, RD3, FADS2, STAT4, CORO1B, USP3, FOSL1, NNT, TAF2, ENSG00000261575, ENSG00000245261, TPST2, KANSL1-AS1, ARAP1, ENSG00000227036, AC006146.1, RGMB-AS1, TRAJ19, AC037486.1, PAX1, YWHAG, ERP29,
ENSG00000254828, ENSG00000279747, ELL, AL137027.1, TMEM41B, SRBD1, HMGB3P28, SLC25A5, ENSG00000253410, RNU6-316P, PHETA1, SCAMP5, ENSG00000269961, SCML1, ENSG00000268614, MPV17L, ENSG00000213126, PEX11G, MRNIP, AC134312.1, LINC02615, AL356441.1, FREM3, ENSG00000255552, ENSG00000280316,
DDX59-AS1, PKNOX2-DT, HSPD1, FAM163A, HEY2, BCL11B, MTND5P28, PSMG3, STX17, GATD1, EBPL, ARRDC2, SCAF8, TNNT1, LINC02763, ARHGAP27P1-BPTFP1-KPNA2P3, ENSG00000215790, TBCK, ENSG00000224971, ENSG00000233387, FBXO25, LIMCH1, CR1L, SLC9A7P1, ADAR,
CRYM, PPP2R2C, ADAMTS7P4, ENSG00000225779, PHC1, ENSG00000274293, ENSG00000272969, MTCO1P3, TRAV10, AC132807.1, SLC29A3, TFR2, AC084365.1, DMRTA1, ASXL2, CLIP4, REEP4, RN7SKP227, AL355773.1, MTCO1P27, ZFR, SMTNL2, JARID2-AS1, MANSC1, HMGN1,
OPN3, DMAP1, LINC01271, ENSG00000263682, RNU6-105P, PIRAT1, MRPL39, ENSG00000226664, GUCY2D, EIF1AY, ENSG00000214825, TAF15, SEPTIN7P6, AC027031.2, CCZ1B, ENSG00000268541, KLRK1, SAMMSON, ENSG00000213234, SLC6A12-AS1, ENSG00000283270, CD36, ETV5, KATNB1, POU5F1,
ENSG00000277129, HNRNPF, RN7SKP130, PTPRJ, RNU6-743P, SAMD10, ENSG00000258284, TRGV1, ENSG00000226859, RPS17P11, RNY4P10, RCAN2-DT, MYO16, CARD6, AC018521.7, SNORD1C, PCDH18, RLF, SLC4A8-AS1, KLF15, RN7SL636P, ENSG00000279663, RNF38, PUSL1, NME4,
FBXW4, FRG1-DT, PDCD4, PHACTR3, MAP2K2, ARHGEF15, SETD1A, MIR6879, AC007787.1, AC002094.4, TDH, NUDT5, NELL2, TEX14BP, ACSS2, SERGEF, SKAP1-AS2, MIR26A1, ZSCAN2, ENPP5, POF1B, NDUFB8P1, MTCO3P22, QRICH1, SEC22B,
SYNGR2, UNC13D, ENSG00000250243, ENSG00000232200, RNA5SP122, ADAMTS17, RPP30, KLC1, ENTREP3, SYBU, MRPL27, ENSG00000257649, ENSG00000235196, ENSG00000258790, EPHA6, CD101, ENSG00000276678, SMIM5, KCNH7-AS1, NAA30, TAAR1, ENSG00000188477, LINC01743, AL161729.2, SLC25A28,
DVL1, IFNGR1, ENSG00000232212, CIMIP6, SMIM14, AC004449.1, AC007463.1, GET1, ISYNA1, CCDC117, CDC20B, ENSG00000255714, ENSG00000281420, SEC14L3, NRBF2, ENSG00000278643, ZNF793, LY6G6D, BSG, SPAG17, THBS4, ZNF142, PGBD2, NOC2LP1, ENSG00000236352,
NBPF12, KTN1, SP8, ENSG00000255505, ENSG00000257906, CLIC1, STAU2, ENSG00000228318, AC013724.1, MTND2P28, GOLGA1, AC115522.1, ST7-OT4, LEFTY1, AC097451.1, HMGN3, CACNB2, RPL13AP20, IARS2, HPF1, PPP4R3B, TRAPPC3, FTCD, XPO5, ENSG00000271002,
MRPL57P7, ENSG00000270269, STRC, SPATC1, AC006974.1, LARP1BP2, AC092468.1, RPS7, PRCP, ENSG00000228667, LINC00907, CCDC61, ZNF528-AS1, LIF-AS1, DDX28, TPGS2, DYNLT4, AL356966.1, ENSG00000216560, ZIC4, FASTKD5, RGS7BP, ENSG00000224334, ENSG00000164053, AC090023.2,
PGK1P2, FXR2, AC004584.3, PIP5K1B, ENSG00000267228, CAMSAP1, LOC124900239, DUSP8, ARMCX1, ATAD3B, ENSG00000264538, ENSG00000281126, SEPTIN7, ENSG00000256984, AC078960.1, LOC102724087, ZNF326, ENSG00000262879, HSPB1, CDAN1, ENSG00000267827, RORA-AS1, ENSG00000260674, LRCH3, LAMTOR5-AS1,
TNXB, SCN1B, CCNA2, AC130371.1, USP54, PARAIL, MAP3K2-DT, SEPSECS, RN7SL40P, TIMM23B, ARPC4-TTLL3, RIT1, SAP30L, CHAF1B, ACTG1P25, NFKBID, C6orf52, DHX16, ENSG00000280120, TEN1, DPM3, GPNMB, AC006435.1, ENSG00000224611, SGK2,
IGFBP1, ENSG00000235128, TMEM218, UNC5D, TSPAN2, METTL17, LAYN, TAF11, GRIPAP1, MED16, PDE7A, AC145285.3, TIMM22, AC116609.2, SLC51B, ABCC4, SRSF6, POGZ, SNORD12C, CCL15, GABPB1, GASK1B, KATNIP, PDS5B, RPL34P32,
NCK2, MIR7-3, TSG101, SLC68A1, CCDC85B, CRTAP, TFRC, GPRIN2, AC084211.1, ENTPD3, RCL1, CUTALP, TADA2B, NTSR1, HSPB2-C11orf52, FBRS, ASB15-AS1, S100A4, RGS20, CCR1, CHST6, THSD1, MTCO1P4, PYURF, WDR1,
AC116348.1, ENSG00000267022, KCNK10, HSF1, HSD17B12, NUDCD2, ASTN2, RELCH, HIST1H3B, AC032011.1, AC092807.3, MYO5BP2, DHX8, ENSG00000265545, AC109347.2, DNAI4, TBC1D10C, UNKL, RCAN2, LOC100133252, ENSG00000253330, AKR1B1, USF2, ZNF554, NRL,
LINC03052, IGLV5-45, APOBEC3G, ZNF680, ENSG00000231770, PRR13, MT-TP, SPC24, CFH, LINC01947, ENSG00000244556, AZIN1, AC091544.2, FAR1, DNAI7, KRTAP5-6, PKIA, MMP3, ZNF689, ENSG00000248374, AC147067.1, XCL1, ENSG00000268230, KNSTRN, RPH3A,
LINC02148, JPH2, KIZ, C7, ALG1, GAPDHP54, CCDC71, FHL3, FAM204A, MARS2, CHI3L1, SLC35A4, ENSG00000231243, UBOX5, ENSG00000280376, MS4A7, HOXA11, EGFL8, DIAPH1-AS1, ZSWIM1, LNCMB2, ZNRF3, XYLT2, GLMP, AC068025.1,
SNX2, AC044839.2, TMEM214, LINC03135, SLCO4A1, VPS9D1-AS1, ENSG00000269038, AC018359.1, ENSG00000283245, ENSG00000269800, AC073912.1, RAPGEF5, TLR10, FIGNL1, KBTBD11, AL353803.4, EXOC3L1, WDR43, ZBED5, ENSG00000217539, AC007663.4, AL353689.2, DUSP28, HGFAC, FAM217B,
NPB, NBEAP4, NIPSNAP3B, ZNF679, PDX1, TAF3, RNU6-380P, ENSG00000245281, OIP5, PIK3R5, CFAP46, RBM15-AS1, AC012313.7, ENSG00000257012, SNORD42A, LOC124900370, ENSG00000227910, SNUPN, TRIM73, ENSG00000268163, ENSG00000206120, CACNB4, FIBP, NMI, ENSG00000244159,
CHRNA2, TCP11L1, WDR5, AC004771.4, PDE7B, ATP2C1, LOC101927377, ENSG00000257114, STK38, AC005921.2, SLC7A5P1, ENSG00000260624, TGFB1I1, AP000936.1, PCMTD1, LINC02848, ENSG00000168746, EGR3, HLA-G, HS3ST3A1, PLEKHH3, IL23A, AC090692.1, ENSG00000260806, ENSG00000280177,
SLCO4C1, NFYB, TMEM35B, DCTN1, ENSG00000178734, ARFGAP3, TALDO1, VGLL4, CLCN7, NQO2-AS1, FOXI3, PAICS, UBA6-DT, MALAT1, KIAA1671-AS1, DNAAF11P1, CDK6-AS1, SNCG, LHFPL1, AL354861.3, SNORD73B, NME6, TBC1D2, MTUS1, IFT46,
ZNF16, AC122688.2, ZBTB14, LRTM1, SLC7A2, EIF4G1, SLC25A5P5, BX284656.1, CXCR6, OTOGL, PDCD7, MAP3K11, MRPL52, CCDC28B, ENSG00000255292, MINDY3, TCF19, LINC02661, VHL, ATG5, ENSG00000260173, ENSG00000241103, IMPG1, ENSG00000267334, KANK1,
SAT2, TTC7A, OR4C16, APPL2, ENSG00000265451, AL157400.5, AL365318.1, RAB11A, ENSG00000149557, CHERP, RNF152, ENSG00000272931, ENSG00000241592, RAVER1, AC108751.4, PCGF3-AS1, IQCH, SLC22A8, STMND1, LOC124902923, AC108752.1, ZNF334, EYA4, CCN5, PRR30,
NCF4-AS1, ENSG00000257531, VAMP8, RNF123, ENSG00000233133, PRSS51, ENSG00000197943, ENSG00000251583, CLN8, RPL7L1, TTC36-AS1, ENSG00000183674, ENSG00000280453, FOXO3, RPL17P46, CEP192, ENSG00000279824, PRRG1, ENSG00000233664, RNU7-6P, OR6M1, RNA5SP241, ENSG00000249741, SUCLA2-AS1, SERPIND1,
CASC11, RPL31P34, ENSG00000218996, BCL6B, NAPRT, ENSG00000233730, FBXL12, ENSG00000250522, AC019130.1, ELMO1, CDK11B, ENSG00000279339, ALG6, AC011450.1, SLC16A10, ENSG00000244490, IGLV2-18, LYL1, ENSG00000270177, DENND2C, AC090115.1, ENSG00000272139, OR8K1, LOXL1-AS1, SH3TC2,
FANCL, Z93930.2, SLPI, ENSG00000130703, MEIS1, BRCC3, WASHC4, GTF2IRD2B, ENSG00000230525, ZNF462, TMEM248, TRBD1, TAF6L, ZNF530, SLC30A6-DT, SMCO2, HLA-F, ENSG00000266913, KIF9, GALM, MIR1291, RNASEH1, RPL18P4, STAG3L4, ENSG00000229989,
CCN1, SLC15A2, SYTL1, RNU6ATAC39P, DKKL1, PRSS27, ENSG00000277192, ENSG00000154874, RIOK2, ENSG00000234233, OPA3, SMBD1P, CALHM6, HARBI1, AGAP3, LOC102723305, TJP3, AC113146.1, C11orf24, MIR152, CIRSR, COQ2, ENSG00000106540, MLX, NINJ1,
RPL31P62, MYCBP2-AS1, PLIN5, LOC124905267, ZNF488, ENSG00000280333, LOC124900270, ENSG00000258285, CASP5, BTBD1, SF3B3, KCTD21-AS1, TRIDDENT, LOC100533667, WARS2, DDIT4L, ZBTB46, C2orf66, ENSG00000177337, GCAWKR, KLHL30, GRID2, ENSG00000279174, ING1, STX10,
MAPK8IP3-AS1, LOC105369911, WTIP, GMFG, PACRGL, CLDN7, DNAJC27, DAGLB, ENSG00000219150, RN7SL426P, ENSG00000276386, CPNE4, PPFIBP1, DSN1, LOC100128079, TFE3, ENSG00000243479, TRAPPC9, CHD9NB, DAG1, RING1, SPPL2A, AL513320.1, DEFA6, LINC02868,
ENSG00000225205, NFU1, ENSG00000259515, ENSG00000258785, ERCC1, CFB, GPX3, ENSG00000269095, TRBV11-3, AC002384.1, TRIP4, ADGRG4, ENSG00000274730, DDX52, SH3KBP1, FANCD2, TRBV14, CEACAM16-AS1, POU2F3, CDCA2, LINC02193, METRN, AC012615.1, AL513314.2, ZNF823,
RN7SL451P, EIF3J-DT, RBM12, HMGB1P49, CDR2-DT, CDK8, AC090206.1, RAET1G, ENSG00000248127, MIR6864, PEX2, AL162426.1, AC118553.1, IFNA13, TMEM267, AC005379.1, PIGC, ANKDD1B, SLCO5A1-AS1, EDNRA, CCT3P1, KXD1, DND1, DSE, HOXB9,
AL603832.1, INTS13, ZDHHC11B, CREB3L2-AS1, ZNF697, ENSG00000249679, ENSG00000273167, RRAGB, AL157373.2, ENSG00000239793, ANKRD13B, ZNF559-ZNF177, ADGRL1-AS1, BMPR2, LOC100419928, MFSD6, RPL22, CPT1B, SF3A3, IGLVV-66, ENSG00000278334, RNF41, LOC100129456, ENSG00000236172, AC090360.1,
SBNO1-AS1, DENND2B, DCP1A, GTPBP3, MED19, FAM86B1, GRIP2, RNA5SP237, HIF1A-AS3, ENSG00000279030, AP001025.1, LOC124905013, FSIP1, SS18L2, ENSG00000263300, DDX4, TMEM223, MLLT3, MYOT, KCTD18, ATN1, CXXC4, AC114956.3, ENPP2, CPEB1-AS1,
AC005544.2, AC027796.1, RNF40, LOC105377480, UNC13A, AL691432.2, ODR4, GK5, BLTP3B, ZMYM2, MT-TR, SEC61A1, SPINT1, SLC30A6, ENSG00000283563, ENSG00000204121, ENSG00000261604, IL1RN, FADD, ENSG00000279095, DNAH9, LINC00574, CD101-AS1, PAX5, AC138932.5,
FAM89B, AC092718.4, MIR3978, CALCOCO2, BTN2A3P, ENSG00000239524, AC069444.1, CREB3L2, ENSG00000251584, ZNF33A, LOC124900492, ENSG00000242242, LOC286177, ENSG00000214881, ENSG00000283064, AURKC, AL365255.1, ENSG00000258592, LENG8, HDGFL2, TOX4, NAGPA, TMEM265, ENSG00000273844, ZNF841,
LRPPRC, SNX10, NAGA, SLC12A6, AP5B1, PTX3, SPATA17, AC010729.2, PTGDS, SLC28A3-AS1, RNU7-194P, SOAT2, TJAP1, MYL9, ENSG00000226390, ENSG00000244668, NAV2-AS4, ENSG00000231120, LTBP4, AC023906.3, SLC44A3, MROCKI, AMIGO3, DNASE2, ENSG00000214533,
LOC124900406, FMR1, AC099343.2, ZNF596, NOL12, LINC03126, ZNF658, ENSG00000270234, RNU6-967P, LOC100420802, MTND5P22, MIR4466, OSGIN2, AC068196.1, PPP3CC, ARSG, BFSP2-AS1, IL9R, JPH4, BBX, CHRNA9, ENSG00000253841, MIR661, RNA5SP338, ZNF25-DT,
USPL1, AL136982.3, RHOBTB3, HAGH, MIR4490, CASTOR3P, DLX3, PHF10, ZFAT, ZFPL1, TRABD2B, LGALS9C, ENSG00000182057, HIGD2A, ENSG00000233780, AC074099.1, MED28, PLK3, ENSG00000279048, GPM6B, ERCC2, ZNF248, NXN, SNORA16A, ENSG00000259863,
TMEM150B, VTRNA1-2, TRDMT1, ZDHHC19, ENSG00000279430, NNAT, ACAA1, OGFR, SV2C, SAPCD2, LRRC52-AS1, RUNX3, SLC9A3P3, LOC105371240, RAB28, RNU1-119P, ENSG00000236405, C16orf54, RNA5SP88, ENSG00000258793, SUV39H1, SERPINA13P, ENSG00000234502, RNU6-1197P, CCDC13,
AC243773.1, TCTN1, FIGN, BTNL9, LOC101929698, TEKT5, ENSG00000213331, NPSR1-AS1, PLEKHA2, FAM184A, ZFHX4, AL355483.2, LOC124905170, ENSG00000270435, UBA1, NREP, IGLV6-57, BICDL1, MSMO1, HCP5, LOC105370802, AL353708.1, SDC3, VCP, DZIP1L,
TLCD4-RWDD3, INO80B-WBP1, ZNF443, PKP4, ENSG00000271119, CEACAM1, ENSG00000248238, AC013436.1, RPS2P21, PIK3C2B, XYLB, DHRS7, KCNH3, LINC02387, MAPKBP1, SOSTDC1, DHX38, OR51K1P, RNF31, SREK1, POMZP3, AC231533.1, PADI1, ENSG00000224836, ZNF585B,
ITLN2, RPL23AP87, EMC8, PLEKHB2, CELP, AL355483.3, RAB13, LOC101928819, TNFRSF14, RFC2, PNPLA7, AC010761.4, ENSG00000225263, TNKS, ENSG00000233487, SPATA6L, RBM26-AS1, MMEL1, ENSG00000249333, OBP2B, KLHL11, C3P1, AC011676.1, LEF1-AS1, NR1H4,
RTKN2, SNX22, MIR539, LOC124900217, ZWINT, TNFAIP8, AC079354.2, MME, UCKL1, LINC01730, ENSG00000273612, SNORD36B, NDUFB2-AS1, ENSG00000214826, FOXRED2, LMX1B-DT, RPS12P20, PRORSD1P, AC145423.3, CPE, CFAP54, NODAL, LOC124904542, TBL1X, STAG1,
JADE2, IQCH-AS1, KCNJ5, PFKFB2, EDN1, KCTD21, HECTD4, ENSG00000238021, CD79B, LINC01115, DLST, CD44-DT, RNA5SP39, CHD1, ENSG00000248145, ENSG00000256407, CLDN6, WRNIP1, KRTCAP2, FAM222B, ZNF257, CCNF, ARPC5L, MIR6797, LOC100507053,
AL732314.6, LYSMD1, THPO, RN7SL523P, IFITM2, GABARAPL2, CCDC9, HP1BP3, TSHZ2, AC005253.1, PHLDA1, OR8B5P, PHF2, ENSG00000277599, AIG1, CDH1, TRAIP, TRMT13, SPCS3-AS1, ENSG00000249852, ENSG00000258474, TMED10, ENSG00000225094, ENSG00000251526, HDAC6,
PRKY, ENSG00000266973, AC011726.3, MPZL2, ST18-AS3, MON2-AS1, ENSG00000175779, CD109-AS1, MAP1LC3B, SPATA1, SORL1-AS1, AC008761.1, AC068308.1, PDE3B, ZNF229, RN7SKP298, ENSG00000260549, ENSG00000280006, FBXO17, PCBP2, LOC101929227, IGHV3-49, OR14A16, AC092818.1, SNORA79,
AP003174.1, ENSG00000151327, BRD9P1, PTK2B, ZNF787, KRTAP2-4, RNU6-497P, RPE, DNAJC8, HMGB3P31, RNU6ATAC7P, ENSG00000267779, LRRC15, SLC12A9-AS1, KHDC1, ZNF700, CTXN2, RPL23AP90, L3MBTL4-AS1, SLC8A3, THAP3, CTNND2, ENSG00000237417, HIPK2, RN7SL244P,
LINC02984, NTNG1, LAMA3, EIF3M, PSMB8-AS1, MIR8064, C16orf90, MRPS21, ENSG00000234261, AMACR, SF3B2, DERL1, PDPK1, ANKRD36, LRRC20, SLC9A1, AP002008.1, IER5, MOCOS, CILP, CENPA, FIGNL2, C12orf43, USP41P, TM4SF18,
KIF1A, AC093799.1, SPA17, AC139530.1, UQCRC2, FERMT3, DGKH, EPHA10, ENSG00000257252, RPUSD1, AP002840.1, MT4, ENSG00000249055, ALS2CL, PPM1E, ST20-MTHFS, TTC8, ENSG00000266282, ADGRB3, SNF8, P2RX7, MIDN, MRPS5, PREX2, AC008080.3,
ABRACL, SGPP1, ARHGEF11, SH2D2A, LGMN, WASH3P, PPP1R3E, LINC01247, LINC02980, AC009145.2, PTPN21, AC092171.4, LOC105372705, MASP2, FTSJ3, ENSG00000267717, AC009118.1, USP34, SDHAP1, ENSG00000281010, RAB17-DT, SNHG16, ENSG00000222895, NOTCH4, LINC02955,
COL9A2, ATPAF1, GPI, DTWD1, RPL7, AC104151.1, TSPAN18-AS1, APOBEC3A, ENSG00000184523, XPC, PCYOX1, TH2LCRR, ENSG00000226389, ZNF813, LOC101929021, POLE4, HELT, RAB8A, ENSG00000267199, BOLA3-DT, ENSG00000278778, LINC02434, MRPS22, MAN1B1, ENSG00000273004,
CAST, ZNF555, AC015795.1, AL137802.2, ATM, LINC01990, ENSG00000213703, ENSG00000279045, RNY1P13, CGRRF1, AVIL, ENSG00000237854, PLAC8, BIK, THAP9-AS1, ENSG00000248585, TIMP3, METTL18, MIR3197, UBE2K, ZNF654, ZNF3, ENSG00000278487, AGTPBP1, RNU6-1294P,
FMO1, EHMT2, RECK, IGSF11, LOC124905134, RPS15AP11, MAMDC2-AS1, CCR7, TMEM72-AS1, MYH2, AC134349.1, ZNF239, SPMIP1, GRSF1, AC111152.2, HMGA1, BARX1, ENSG00000236617, LINC02846, GPRASP3, XG, ASS1P1, PKNOX2, SHISA5, CHPT1,
PRMT3, MPHOSPH6, KCNA2, ENSG00000254673, OXR1, CCDC38, ENSG00000245552, AC091564.5, UBXN7-AS1, AL049541.1, ENSG00000240036, LHFPL3-AS1, ENSG00000232352, ENSG00000233235, ARFGEF2, KIF20A, KLRG1, ENSG00000258881, RNU1-78P, ENSG00000176124, CHRNA10, ENSG00000227722, HEBP2, C3orf49, RPL13A,
LINC01767, SMIM13, NIFKP8, PTGES3L-AARSD1, AC092849.2, ENSG00000249176, SEPTIN7P2, ENSG00000174028, INPP5B, LINC02328, ZNF534, PSD3, BICRAL, PIK3IP1, DNM1P47, ENTPD6, ENSG00000225760, NCBP1, INPP5K, ADGRF1, AC074389.3, ENSG00000255463, LOC100507250, PATJ, RPL31P25,
IGLV2-28, TCERG1L, LOC105376292, ENSG00000236963, RPL9P16, MYBPC1, ENSG00000233766, CDCA7, OR56A5, PLCXD2, AC007601.2, RGS7, LINC01363, LRRC1-DT, H2BC3, ITGB5, KIAA1217, AKR1A1, PKP4-AS1, ZNF692, MRPS18C, KRAS, OR10T2, AL390866.1, TRBC2,
ENSG00000269026, CEP170, RNU7-136P, NDUFB3, RPL27P1, AC027451.1, ZNF286B, POLR2LP1, ELMOD1, SHBG, ENSG00000254223, ENSG00000271581, PTP4A2, PGM1, LRRC3C, ENSG00000280607, TNFRSF1A, MS4A5, SOX6, LIPC, USP50, MEX3D, ENSG00000225864, ENSG00000239626, IRF3,
LYN, NCAPG2, ZNF277, ENSG00000274721, TXNDC17, AL356481.3, ENSG00000258748, HAUS2, ENSG00000270419, HCFC1R1, AC015722.2, RPS5P2, ENSG00000260018, LINC03013, FRG1, AC115102.1, SNORA40B, RASL10A, ENSG00000250105, RGPD8, AL139384.2, AL365295.1, ENSG00000253993, ABCG4, IL18RAP,
GPR199P, ENSG00000249372, FTSJ1, ENSG00000280257, RN7SL337P, RPS3AP44, AC010163.2, AC008667.1, AC005381.1, ENSG00000270132, ADGRE5, CDCA4, KIAA2013, AC005609.2, SLC5A3, PPIAP83, LCN15, ENSG00000240513, TMEM273, LOC107986749, P4HA2, PRR14L, DDX54, PTPRR, RAD9A,
SIRT4, ENSG00000234548, AL132855.1, WASL, SLC25A20, UNC5C, LOC124900192, ABCA11P, ARHGAP11A, YARS1, RN7SL237P, EPC2, AC245140.2, IGHD3-10, LINC02724, LINC02898, BBS7, LPAR5, AL133342.1, RPL7L1P2, ZC3H12D, GABRG3-AS1, LMO7-AS1, AC087623.2, GDF7,
LINC01484, ENSG00000270858, AC010654.1, H3C6, ENSG00000232334, ENSG00000267287, NATD1, TRDD3, PDIA3, MNS1, TEX261, AP001267.1, TSPOAP1, CARD11, ENSG00000258529, RPL36AP34, ENSG00000228589, ZNF559, S1PR1, FAM163B, SEC14L1, RHBDD1, LOC105372295, MRPL43, YJU2,
ENSG00000245112, BGLAP, SNORD116-26, KRT19, ACTR5, UBIAD1, SPTLC1P4, TAF5L, TXNDC12, ENSG00000258711, LOC105371734, RNU7-200P, AC092941.2, MYCNOS, LAMP1, ENSG00000185275, WNK1, PROB1, F8, LINC01690, ZFPM1, F11R, CARD8, TMEM94, PDHA1,
AC007663.3, KCNIP3, LFNG, ENSG00000250771, AGRN, LPGAT1-AS1, KRT18P61, ENSG00000232503, RNGTT, STC1, SMARCC1, NLRP14, ENSG00000267150, HCG27, GOLGA8A, PDZPH1P, DCLK2, ASCL2, UNC50, Z95114.4, COL4A2, TMEM183A, SLC25A11, NFXL1, AC004257.1,
ZNF512B, AC084125.4, ENSG00000243864, LINC03100, RN7SKP129, H1-2, SNTB1, ACACB, TARDBP, ENSG00000235501, FOXRED1, METTL16, LOC105370061, RNU4-47P, MTATP6P18, LINC01409, BCL2, RACK1, ENSG00000181135, ENSG00000275942, MEGF10, NUP153, AP006621.1, CSH1, ENSG00000270202,
UROC1, DNPEP-AS1, RPS15, SRRM5, H2AC13, PPP4R3A, ROCK2, SHB, LOC124909425, ENSG00000226801, RNA5SP158, ISLR, ENSG00000225742, LOC124905270, RPL18AP12, ARMC3, MIR4292, RN7SL820P, MIR3170, RAB9B, SEMA3E, ENSG00000250256, ENSG00000231743, AL391869.1, KRTAP4-4,
ITGB1, SAMHD1, KRT7, AC027288.1, STX8, MRPL19, AP000472.1, H2BC4, RNU6-406P, SLC1A3-AS1, ENSG00000232298, ZNF784, GRAMD4, ENSG00000212978, ATP1A2, CALCA, DUSP14, DEFB121, MIR3126, LOC101928053, SAXO2, TTC19, RHEBL1, RIC1, PTPRT,
KAZALD1-DT, SNORA24B, MIR4515, MMACHC, SRGAP2C, CSRNP3, TNIP3, ADAMTS13, ENSG00000277466, CPLANE2, PTP4A3, ENSG00000267261, ENSG00000266356, STK32C, TBL1XR1, PCIF1, ENSG00000224136, ZNF836, PPIC, ENSG00000233275, LEF1, SNORD35B, RN7SL809P, COCH-AS1, ENSG00000272407,
UBE2E1, ENSG00000277541, TRMT44, IFT38, ATP10B, CCDC196, SNRNP200, ENSG00000213673, HNRNPH3, CKMT2, C1orf122, MACO1, SPP1, PRKCG, SNORD12B, PLEKHA1, PYCARD-AS1, ENSG00000242411, VWA5B2, ENSG00000258018, RAET1L, FGF12, ENSG00000184220, LOC115308161, ENSG00000273677,
KCNN3, COG7, NKX6-2, CIDEB, DHRS4L2, ADI1, ENSG00000256151, AP005328.1, CTCF, ENSG00000214189, CYS1, NRDC, RNA5SP439, LOC107985792, LOC124903852, SNAPC4, ENSG00000229853, SNORD111, ENSG00000255159, H3P33, IRF4, AC008413.2, RNU6-1310P, RN7SL321P, FASTKD4,
CBX7, ZNF682, WNT7A, ENSG00000263063, PGF, TRAM1, ACAP3, COL18A1-AS1, CDHR2, AC018635.2, DACT1, LY6G5C, ENSG00000223866, MTCO2P27, HMGN1P15, ENSG00000273784, EIF3D, ENSG00000253543, R3HDML-AS1, GPATCH3, FEN1, MED14, FAM86JP, DPH1, TMEM242,
ENSG00000262222, MCAT, PLK2, LINC00910, ENSG00000232098, GBX2, MIR3138, TPM3P9, CRYBG1, SSR2, CCDC88C, ENSG00000232793, LOC107984377, ANKMY2, GDPD2, MIR6754, AC009542.1, COX8A, ENSG00000234782, ENSG00000236993, ENSG00000275103, RNY3P16, OR9M1P, WEE2P1, PCP4,
PCSK4, SUSD3, RCC2-AS1, POM121C, NKX6-1, CCR8, CARMIL2, GOLPH3, TOR1B, CYRIB, AC015917.2, SNORD10, TDH-AS1, ENSG00000270623, CRPPA, ZBTB8A, PWAR1, TTI2, SCAT8, DDHD1, SSUH2, AC007405.2, AC026495.1, RPL17P7, MEIOB,
MIR3681HG, RNA5SP21, ENSG00000267395, GFM2, AC010335.1, AL121796.1, PBX3, ENSG00000271749, UGT1A3, THUMPD3-AS1, ENSG00000175604, DPAGT1, IPO5, FOXD3, FBXO48, ENSG00000220804, AL590644.1, ENSG00000261420, SP7, PGAP2, DEF6, ALDH16A1, TBC1D25, NOTCH2P1, NIPAL4,
RNU6-324P, ENSG00000226261, ENSG00000275437, ENSG00000233058, HLA-DOA, GKAP1, HNRNPUL1, SMIM36, LOC124900469, ENSG00000231561, NDUFA6, CDK9, AC017002.1, FDX2, AC004080.4, ATG4B, ENSG00000131152, HEATR5B, FUNDC1, PMPCB, GPX1, ENSG00000216316, ANKRD44-AS1, PURG, AL121748.1,
CLN5, TDRKH-AS1, ZNF557, PPP6C, NFIB, SH2B3, AC073263.2, EDARADD, OR4A44P, FLJ30679, DCXR-DT, ENSG00000174840, TUBD1, TAS2R62P, MBTPS2, HHLA2, RSRP1, RNU6-531P, ENSG00000278971, GTF3C2-AS1, ENSG00000231005, AL450344.2, FUT9, RHBDD2, CEACAMP9,
LOC105371129, STARD8, ENSG00000261717, ENSG00000201384, POLG-DT, MIR4662B, RNU6-928P, AL162591.2, EIF1AX, FAM90A14P, ABI1, LOC100421100, ENSG00000243014, ATRAID, IMPA2, ENSG00000269921, CYP2T1P, GPRC5D, HERC3, ZNF284, ABHD6, IL7R, AL121759.2, OGG1, USP39,
ENSG00000266441, OGFRL1, ZKSCAN2-DT, XRN2, LMO4, AL731568.1, AIM2, AL023803.3, HAUS1, ENSG00000236807, ENSG00000266448, RANGAP1, AC079015.1, DDX39BP2, KICS2, OLAH, ENSG00000276302, CNPY3, PDCD5, RASSF3, GPHA2, RSPRY1, AKAP12, IZUMO1R, MYO15B,
TSC22D1, YBEY, PRKAG2, CEP350, PCNX1, AC022726.1, GPRC5D-AS1, RNA5SP164, LINC02723, MIR889, WAPL-DT, ENSG00000126861, DNAJB4, DPP7, SORD, TMEM123-DT, TGM5, ENSG00000259987, ABCB11, SEC24B-AS1, GAS8-AS1, RILPL1, STX18-AS1, DBF4, ENSG00000267147,
AP001527.1, ENSG00000235058, SPATA31E1, EGLN2, CAVIN2, SHOX2, CEBPA, MMP10, ZNG1A, PSMG3-AS1, LINC02403, ENSG00000280318, LINC00550, AQP10, ENSG00000276107, LMF1-AS1, VPS37C, G0S2, TMED7-TICAM2, LINC00540, AC004231.3, SLC36A4, ARMH4, ENSG00000279886, TRMO,
CCDC191, IFT27, AF213884.3, RGS3, SUGCT-AS1, PCDH8, DYNC2I2, MBL3P, CFAP43, ENSG00000119660, ECPAS, ATG9B, AC009133.3, PVR, ENSG00000253390, PCNX3, GPC5-AS1, MACC1-AS1, TMEM126A, IRAG1, OR2Z1, CORO1A, CCDC187, AC105345.1, ATG14,
LINC02542, TCP1P2, MICOS13, ENSG00000226440, RTEL1, ATP7B, LOC100419366, BTD, LOC124904975, ENSG00000239453, PSD3-AS1, KITLG, SSH2, DTNB, RNH1, UTP23, ENSG00000254727, MTAP, KBTBD12, ENSG00000221879, RNU6-119P, RPS10P10, TMEM185A, GNB1L, LOC124906377,
IPO4, SEBOX, MED8, TOE1, AC092435.1, DUX4L17, BABAM2, NEU1, ENSG00000253266, GPC1-AS1, BRD1, AC090519.2, MIR3684, TMEM233, FGD5, DNAJB6P1, ZDHHC21, SMPDL3B, DLD, LINC01411, TMEM95, RN7SKP114, ARHGEF39, ENSG00000228709, MIR3164,
RPL34P10, GGCTP1, MIR6832, PC, ENSG00000200084, EGFLAM-AS2, RPL17-C18orf32, TBX22, CCDC47, FGF1, CEP72, SMAD1, SNRNP27, CRIP2, TRA2B, ZMAT2, NCKIPSD, UBE2E2, TMEM212, PPWD1, ENSG00000266969, OR13G1, ENDOG, AC091173.1, LOC107985020,
CAB39P1, ARMCX5, FBXO10, AC137735.1, ENSG00000169253, ENSG00000235689, LINC01823, CHMP5, P4HA2-AS1, DNAJB2, TIMM44, LINC01815, CDC42BPA, SUPT5H, LRRC3-DT, AC008738.7, AC012313.9, HMGB3P25, TOR3A, KCNIP2, AL353803.5, LOC100128293, PRICKLE4, L3MBTL3, IL17RC,
ENSG00000122043, DAGLA, MALT1, ENSG00000279075, ATP5PFP2, TRAPPC13, DMXL1, ZNF670, HDAC2, AADACP1, ENSG00000271656, DEDD2, RPL21, BLOC1S3, AL512770.1, ZC3H8, ENSG00000280233, AC100791.2, ENSG00000271027, RAPGEF3, SPTLC3, KCNIP1-AS1, POC1A, ENSG00000182230, AC022898.2,
TCL1A, KCNH6, ZDHHC12, G3BP1P1, NPHP3-AS1, C9orf85, UBE2J2, LINC01800, INTS14, RN7SL134P, RNA5SP456, AC040174.1, YPEL3, ENSG00000225858, NID2, TFAP2E-AS1, ZXDB, WNT11, ENSG00000280140, SLC35E1, MTHFD2P2, LOC124900238, ENSG00000270982, KCND3-AS1, BTF3L4,
ENSG00000279160, ENSG00000275547, SNORD53, F2RL2, CCDC92, POLR1G, MTREX, TNIP2, ZNF280D, ANO9, LINC02097, USP16, RN7SL685P, NR2F2, ENSG00000280232, LINC00681, RN7SL625P, CCDC9B, AC007656.2, ZNF32, AC126773.6, AC012370.1, ENSG00000283196, ARMC7, AP001318.1,
LINC00869, EPHB2, PRODH2, MIR3945, TMEM54, SNORD112, LINC01993, ATG7, LINC01748, CRY1, HSD17B14, AC079305.1, CIMAP1D, ZNF296, AC022535.1, AC011330.2, GPATCH1, CHEK2P5, SUN1, ENSG00000249623, PPP2R2B, ENSG00000280351, ADCY5, COG5, ENSG00000253822,
ENSG00000231707, RAB32, MROH6, SNPH, MR1, ENSG00000280285, ENSG00000269486, MTND1P26, ZNF747-DT, ZNF491, LILRB3, ZBED3-AS1, ZNF543, ENSG00000258925, LIMA1, NFIA, LOC101929305, AC099811.5, AP002478.2, KRT10-AS1, TRIP13, PGBD1, ENSG00000229007, ECI1, KIFC1,
ADH5, ZNF280B, ISCA1, IGFL2-AS1, ENSG00000249152, AC026124.2, CYP2D8P, MIR3621, CDKN2D, MIR3939, TYRP1, AFG1L, ENSG00000235957, NTSR2, VN2R9P, AC007250.1, C8orf17, MIR1295A, CIBAR2, ENSG00000227491, RPL13P5, TNNI2, PRR14, HMBOX1, TMEM65,
PPP1R1B, LRRC4C, LINC00261, SLC47A2, PANX1, PEX7, UNC119, ABHD17C, ENSG00000241143, PFN1, ENSG00000231280, TENT5C-DT, TMEM217, ENSG00000225652, STIM2-AS1, KRT18P36, DHH, MT-CO2, EMB, H2BC10, AL080276.2, AC117373.1, RPL32P23, CLSTN3, SLC27A4,
DLGAP4-AS1, MIR4667, FKBP6, CACNA1F, ZNF419, EXOSC7, ANKRD33B, GGCT, VMA22, ENSG00000253258, ENSG00000249996, ALPK1, GHDC, EME2, LCORL, AC026719.1, ENSG00000235082, ZNF550, TIGD2, MIR615, SNORA58B, C11orf96, BIRC2, LINC01762, DHRS4-AS1,
ENSG00000213856, CMAHP, ECH1, ENSG00000262141, PRLHR, ENSG00000263345, NBEAL2, ACTG1P14, PLEKHM2, TAS2R40, AC093911.1, PSG2, LAMTOR2, RNF19B, CCDC59, ZNF778-DT, ATP6V0CP3, MIR150, ZC3H12C, ENSG00000225415, APTR, TUT7, AL136115.2, PROM2, TRPC7,
UBE2V1, AL358473.1, GMPR, TEDC2-AS1, ENSG00000258469, HAUS4, LRMDA, ENSG00000249293
